# Immunoglobulin lambda (IGL) orphons

Organism: Homo sapiens
Source: HGNC gene groups

These are IGL genes that are found outside of the 22q11.2 IGL locus and therefore cannot form part of an immunoglobulin-encoding gene. References: PMID:11872955, PMID:24600447.

Members (6):
- IGLV8OR8-1 (immunoglobulin lambda variable 8/OR8-1 (pseudogene))
- IGLCOR22-1 (immunoglobulin lambda constant/OR22-1 (pseudogene))
- IGLCOR22-2 (immunoglobulin lambda constant/OR22-2 (pseudogene))
- IGLJCOR18 (immunoglobulin lambda joining-constant/OR18 (pseudogene))
- IGLVIVOR22-2 (immunoglobulin lambda variable (IV)/OR22-2 (pseudogene))
- IGLVIVOR22-1 (immunoglobulin lambda variable (IV)/OR22-1 (pseudogene))

Identifier: HGNC group 354
Parent terms: subgroup of Immunoglobulin lambda (IGL)
